positive regulation of ceramide biosynthetic process
Xenopus tropicalis, Gene Ontology annotations

Any process that activates or increases the frequency, rate or extent of ceramide biosynthetic process.

Identifier: GO:2000304
Synonyms: positive regulation of ceramide anabolism; positive regulation of ceramide biosynthesis; positive regulation of ceramide formation; positive regulation of ceramide synthesis
Parent terms: is a positive regulation of sphingolipid biosynthetic process; is a regulation of ceramide biosynthetic process
Regulates: positively regulates ceramide biosynthetic process
Aspect: biological process
Evidence codes: IBA biological aspect of ancestor

Genes annotated directly (1):
- pla2g6 (phospholipase A2 group VI): involved in, IBA
